Organism: Mus musculus
Source: singleCellBase
Tissue: Brain

Markers, PMID 30872278 (3):
- C1qb (complement component 1, q subcomponent, beta polypeptide)
- Apoe (apolipoprotein E)
- Fcer1g (Fc receptor, IgE, high affinity I, gamma polypeptide)

Markers, PMID 32795415 (2):
- Ctsb (cathepsin B)
- Apoe (apolipoprotein E)

Markers, PMID 32795415 (2):
Ifit3, Isg15

Markers, PMID 32795415 (2):
- Top2a (topoisomerase (DNA) II alpha)
- Mki67 (antigen identified by monoclonal antibody Ki 67)

Markers, PMID 29335606 (1):
- C1qc (complement component 1, q subcomponent, C chain)

Markers, PMID 30269986 (2):
Aif1 Iba1

Markers, PMID 30283141 (4):
Cx3cr1, Tmem119, P2ry12, H2

Markers, PMID 30320766 (4):
- C1qa (complement component 1, q subcomponent, alpha polypeptide)
- C1qb (complement component 1, q subcomponent, beta polypeptide)
- C1qc (complement component 1, q subcomponent, C chain)
- Tmem119 (transmembrane protein 119)

Markers, PMID 30471926 (8):
- C1qa (complement component 1, q subcomponent, alpha polypeptide)
- Cx3cr1 (C-X3-C motif chemokine receptor 1)
- Dcx (doublecortin)
- Fcrl2 (Fc receptor like 2)
- Meg3 (maternally expressed 3)
- P2ry12 (purinergic receptor P2Y, G-protein coupled 12)
- Trem2 (triggering receptor expressed on myeloid cells 2)
- Tubb3 (tubulin, beta 3 class III)

Markers, PMID 30471926 (6):
- C1qa (complement component 1, q subcomponent, alpha polypeptide)
- Cx3cr1 (C-X3-C motif chemokine receptor 1)
- Fcrl2 (Fc receptor like 2)
- Gfap (glial fibrillary acidic protein)
- P2ry12 (purinergic receptor P2Y, G-protein coupled 12)
- Trem2 (triggering receptor expressed on myeloid cells 2)

Markers, PMID 30471926 (6):
- Cx3cr1 (C-X3-C motif chemokine receptor 1)
- Olig1 (oligodendrocyte transcription factor 1)
- Trem2 (triggering receptor expressed on myeloid cells 2)
- P2ry12 (purinergic receptor P2Y, G-protein coupled 12)
- C1qa (complement component 1, q subcomponent, alpha polypeptide)
- Fcrl2 (Fc receptor like 2)

Markers, PMID 30471926 (6):
- Vtn (vitronectin)
- Cx3cr1 (C-X3-C motif chemokine receptor 1)
- Trem2 (triggering receptor expressed on myeloid cells 2)
- Fcrl2 (Fc receptor like 2)
- P2ry12 (purinergic receptor P2Y, G-protein coupled 12)
- C1qa (complement component 1, q subcomponent, alpha polypeptide)

Markers, PMID 30850344 (3):
P2ry12, Siglech, Sparc

Markers, PMID 31043743 (1):
Tcf12

Markers, PMID 31043743 (1):
Tcf12

Markers, PMID 30690467 (2):
- Aif1 (allograft inflammatory factor 1)
- Ptprc (protein tyrosine phosphatase receptor type C)

Markers, PMID 32209470 (1):
- P2ry12 (purinergic receptor P2Y, G-protein coupled 12)

Markers, PMID 32209470 (3):
- Cx3xr1
- Fcrl2 (Fc receptor like 2)
- P2ry12 (purinergic receptor P2Y, G-protein coupled 12)

Markers, PMID 31375314 (8):
- Cd9 (CD9 antigen)
- Cx3cr1 (C-X3-C motif chemokine receptor 1)
- Itgax (integrin alpha X)
- Lpl (lipoprotein lipase)
- P2ry12 (purinergic receptor P2Y, G-protein coupled 12)
- P2ry13 (purinergic receptor P2Y, G-protein coupled 13)
- Tmem119 (transmembrane protein 119)
- Trem2 (triggering receptor expressed on myeloid cells 2)

Markers, PMID 31551601 (1):
Tmem119

Markers, PMID 31695190 (1):
- C1qb (complement component 1, q subcomponent, beta polypeptide)

Markers, PMID 31768071 (2):
- Hexb (hexosaminidase B)
- Ly86 (lymphocyte antigen 86)

Markers, PMID 31902528 (2):
Cx3cr1 Tmem119

Markers, PMID 31932797 (2):
Csf1r, C1qa

Markers, PMID 32109414 (1):
- Apbb1ip (amyloid beta precursor protein binding family B member 1 interacting protein)

Markers, PMID 32130906 (1):
Cx3cr1

Markers, PMID 32181251 (2):
C1qa, Trem2

Markers, PMID 32221280 (3):
- C1qa (complement component 1, q subcomponent, alpha polypeptide)
- Cx3cr1 (C-X3-C motif chemokine receptor 1)
- P2ry12 (purinergic receptor P2Y, G-protein coupled 12)

Markers, PMID 32507042 (2):
Pik3r2, Prkar2b

Markers, PMID 32579914 (3):
Adgre1, Aif1, Cx3cr1

Markers, PMID 32615087 (4):
Tmem119, Itgam, Il1rl1, Ptprc

Markers, PMID 32650816 (2):
- Tgfbr1 (transforming growth factor, beta receptor I)
- C1qb (complement component 1, q subcomponent, beta polypeptide)

Markers, PMID 32702313 (3):
- Tmem119 (transmembrane protein 119)
- P2ry12 (purinergic receptor P2Y, G-protein coupled 12)
- Cxc3r1

Markers, PMID 32702314 (3):
- Csf1r (colony stimulating factor 1 receptor)
- Cx3cr1 (C-X3-C motif chemokine receptor 1)
- Itgam (integrin alpha M)

Markers, PMID 32795415 (1):
- Itgam (integrin alpha M)

Markers, PMID 32999036 (6):
Cd81, Ccl2, Sparc, P2ry12, Tmem119, Ccl7

Markers, PMID 32999463 (1):
Hexb

Markers, PMID 33054973 (1):
- Iba1 (induction of brown adipocytes 1)

Markers, PMID 33057193 (1):
- Fcer1g for

Markers, PMID 33086039 (4):
Ccl3, Cd68, Ptprc, Tnf

Cell type: Microglia cells, Brain
Subtypes: Neurodegeneration-related microglia; Interferon-related microglia; Proliferating microglia; Microglia; Homeostatic microglial; Disease-associated microglia
Papers: Defining developmental diversification of diencephalon neurons through single cell gene expression profiling | Ubiquitin Ligase COP1 Suppresses Neuroinflammation by Degrading c/EBPbeta in Microglia | Conserved properties of dentate gyrus neurogenesis across postnatal development revealed by single-cell RNA sequencing | PDGFRb Cells Rapidly Relay Inflammatory Signal from the Circulatory System to Neurons via Chemokine CCL2 | Single-cell transcriptomics of 20 Mouse organs creates a Tabula Muris
